microRNA set: regulation of neuron apoptotic process (GO:0043523)
Species: Mus musculus
Database: miEAA, GO Annotations indirect mature

microRNAs (108):
mmu-miR-466a-5p, mmu-miR-706, mmu-miR-3473c, mmu-miR-568, mmu-miR-466d-3p, mmu-miR-297c-5p, mmu-miR-466n-5p, mmu-miR-7a-2-3p, mmu-miR-338-3p, mmu-miR-20b-5p, mmu-miR-96-5p, mmu-miR-467g, mmu-miR-327, mmu-miR-466p-3p, mmu-miR-466b-3p, mmu-miR-138-5p, mmu-miR-34b-5p, mmu-miR-5101, mmu-miR-466i-5p, mmu-miR-489-3p, mmu-miR-369-3p, mmu-miR-466d-5p, mmu-miR-466k, mmu-miR-93-5p, mmu-miR-195a-5p,
mmu-miR-23a-3p, mmu-miR-297b-3p, mmu-miR-1a-3p, mmu-miR-541-5p, mmu-miR-223-3p, mmu-miR-16-5p, mmu-miR-539-5p, mmu-miR-466e-5p, mmu-miR-1192, mmu-miR-181c-5p, mmu-miR-421-5p, mmu-miR-7b-5p, mmu-miR-125b-1-3p, mmu-miR-329-3p, mmu-miR-497a-5p, mmu-miR-1943-5p, mmu-miR-1b-5p, mmu-miR-654-3p, mmu-miR-1952, mmu-miR-24-3p, mmu-miR-124-3p, mmu-miR-381-3p, mmu-miR-1187, mmu-miR-686, mmu-miR-1907,
mmu-miR-181b-5p, mmu-let-7d-5p, mmu-miR-21a-3p, mmu-miR-136-5p, mmu-miR-374b-5p, mmu-miR-667-3p, mmu-miR-15a-5p, mmu-let-7b-5p, mmu-miR-883a-5p, mmu-miR-5125, mmu-miR-181d-5p, mmu-miR-466m-3p, mmu-miR-206-3p, mmu-miR-324-3p, mmu-miR-1894-5p, mmu-miR-15b-5p, mmu-miR-30e-5p, mmu-miR-466e-3p, mmu-miR-7a-5p, mmu-miR-466c-3p, mmu-miR-467a-5p, mmu-miR-297a-5p, mmu-miR-374c-5p, mmu-miR-1198-5p, mmu-miR-106b-5p,
mmu-miR-7a-1-3p, mmu-miR-30d-5p, mmu-miR-204-5p, mmu-miR-184-3p, mmu-miR-143-3p, mmu-miR-26a-5p, mmu-miR-466a-3p, mmu-miR-466l-5p, mmu-miR-495-3p, mmu-miR-452-5p, mmu-miR-376a-3p, mmu-miR-216a-5p, mmu-miR-466p-5p, mmu-miR-362-3p, mmu-miR-3103-3p, mmu-miR-106a-5p, mmu-miR-466o-3p, mmu-miR-503-5p, mmu-miR-149-5p, mmu-miR-511-3p, mmu-miR-340-5p, mmu-miR-181a-5p, mmu-miR-758-3p, mmu-miR-17-5p, mmu-miR-27b-3p,
mmu-miR-1941-3p, mmu-miR-20a-5p, mmu-miR-425-5p, mmu-miR-741-3p, mmu-miR-322-5p, mmu-miR-27a-3p, mmu-miR-297b-5p, mmu-miR-30a-5p
